# STAT family protein binding

Organism: Canis lupus familiaris
Source: Gene Ontology annotations
Aspect: molecular function
Evidence codes: IEA electronic annotation

Binding to a member of the signal transducers and activators of transcription (STAT) protein family. STATs are, as the name indicates, both signal transducers and transcription factors. STATs are activated by cytokines and some growth factors and thus control important biological processes including cell growth, cell differentiation, apoptosis and immune responses.

Genes annotated directly: enables, IEA (4):
LOC100683001, SPI1, EP300, DTX3L

Identifier: GO:0097677
Synonyms: signal transducers and activators of transcription family protein binding
Parent terms: is a RNA polymerase II-specific DNA-binding transcription factor binding
